Organism: Homo sapiens
Source: Enrichr library Rare Diseases GeneRIF Gene Lists
Set type: genes associated with a disease
Resource: https://www.ncbi.nlm.nih.gov/gene/about-generif

Genes (109):
- FGF19 (fibroblast growth factor 19)
- ESR1 (estrogen receptor 1)
- CCL2 (C-C motif chemokine ligand 2)
- NR1I2 (nuclear receptor subfamily 1 group I member 2)
- TLR2 (toll like receptor 2)
- PDCD1 (programmed cell death 1)
- ZPBP2 (zona pellucida binding protein 2)
- ABCB11 (ATP binding cassette subfamily B member 11)
- IGF1 (insulin like growth factor 1)
- COL1A1 (collagen type I alpha 1 chain)
- SCTR (secretin receptor)
- ATP7B (ATPase copper transporting beta)
- ORMDL3 (ORMDL sphingolipid biosynthesis regulator 3)
- IL12A (interleukin 12A)
- NR1H4 (nuclear receptor subfamily 1 group H member 4)
- IL7R (interleukin 7 receptor)
- CXCL16 (C-X-C motif chemokine ligand 16)
- HLA-DPB1 (major histocompatibility complex, class II, DP beta 1)
- SOCS1 (suppressor of cytokine signaling 1)
- KRT7 (keratin 7)
- STAT4 (signal transducer and activator of transcription 4)
- ICOS (inducible T cell costimulator)
- IL21 (interleukin 21)
- AFP (alpha fetoprotein)
- IL2 (interleukin 2)
- HLA-DRB5 (major histocompatibility complex, class II, DR beta 5)
- ABCB1 (ATP binding cassette subfamily B member 1)
- UTP4 (UTP4 small subunit processome component)
- VEGFA (vascular endothelial growth factor A)
- HLA-DQB1 (major histocompatibility complex, class II, DQ beta 1)
- TNFSF15 (TNF superfamily member 15)
- FAS (Fas cell surface death receptor)
- TGFB1 (transforming growth factor beta 1)
- HFE (homeostatic iron regulator)
- TFF3 (trefoil factor 3)
- RBFOX1 (RNA binding fox-1 homolog 1)
- TGFBR2 (transforming growth factor beta receptor 2)
- POU2AF1 (POU class 2 homeobox associating factor 1)
- CXCL10 (C-X-C motif chemokine ligand 10)
- CD14 (CD14 molecule)
- ABCC2 (ATP binding cassette subfamily C member 2)
- GSTM1 (glutathione S-transferase mu 1)
- ABCB4 (ATP binding cassette subfamily B member 4)
- HGF (hepatocyte growth factor)
- ACTA2 (actin alpha 2, smooth muscle)
- CX3CL1 (C-X3-C motif chemokine ligand 1)
- PTPN22 (protein tyrosine phosphatase non-receptor type 22)
- MIR200B (microRNA 200b)
- CCR5 (C-C motif chemokine receptor 5)
- HLA-A (major histocompatibility complex, class I, A)
- CX3CR1 (C-X3-C motif chemokine receptor 1)
- TNPO3 (transportin 3)
- TRB (T cell receptor beta locus)
- CXCR3 (C-X-C motif chemokine receptor 3)
- HAMP (hepcidin antimicrobial peptide)
- OPRM1 (opioid receptor mu 1)
- HLA-B (major histocompatibility complex, class I, B)
- HLA-DRB1 (major histocompatibility complex, class II, DR beta 1)
- CFTR (CF transmembrane conductance regulator)
- CTLA4 (cytotoxic T-lymphocyte associated protein 4)
- MIR506 (microRNA 506)
- IL1RN (interleukin 1 receptor antagonist)
- IL2RA (interleukin 2 receptor subunit alpha)
- CYP2D6 (cytochrome P450 family 2 subfamily D member 6 (gene/pseudogene))
- ENPP2 (ectonucleotide pyrophosphatase/phosphodiesterase 2)
- CD1D (CD1d molecule)
- NOS3 (nitric oxide synthase 3)
- GSDMB (gasdermin B)
- HLA-DQA1 (major histocompatibility complex, class II, DQ alpha 1)
- GSTT1 (glutathione S-transferase theta 1)
- CNR2 (cannabinoid receptor 2)
- CDKN2A (cyclin dependent kinase inhibitor 2A)
- SLC4A2 (solute carrier family 4 member 2)
- TNFSF10 (TNF superfamily member 10)
- IRF5 (interferon regulatory factor 5)
- VDR (vitamin D receptor)
- TFRC (transferrin receptor)
- IL10 (interleukin 10)
- BCL2 (BCL2 apoptosis regulator)
- CXCL8 (C-X-C motif chemokine ligand 8)
- ABCC4 (ATP binding cassette subfamily C member 4 (PEL blood group))
- PDGFB (platelet derived growth factor subunit B)
- DLAT (dihydrolipoamide S-acetyltransferase)
- CCN2 (cellular communication network factor 2)
- IL17A (interleukin 17A)
- ACE (angiotensin I converting enzyme)
- FOXP3 (forkhead box P3)
- ATP8B1 (ATPase phospholipid transporting 8B1)
- CXCL9 (C-X-C motif chemokine ligand 9)
- ITPR3 (inositol 1,4,5-trisphosphate receptor type 3)
- KRT19 (keratin 19)
- SERPINA1 (serpin family A member 1)
- CNR1 (cannabinoid receptor 1)
- ITGAV (integrin subunit alpha V)
- EPCAM (epithelial cell adhesion molecule)
- TPMT (thiopurine S-methyltransferase)
- TNF (tumor necrosis factor)
- CYP7A1 (cytochrome P450 family 7 subfamily A member 1)
- DMBT1 (deleted in malignant brain tumors 1)
- KRT18 (keratin 18)
- NUP210 (nucleoporin 210)
- KRT8 (keratin 8)
- IL6 (interleukin 6)
- IL1B (interleukin 1 beta)
- TLR4 (toll like receptor 4)
- MIR222 (microRNA 222)
- IL12RB2 (interleukin 12 receptor subunit beta 2)
- STAT3 (signal transducer and activator of transcription 3)
- TRAF1 (TNF receptor associated factor 1)

Gene set: Primary biliary cirrhosis
